Organism: Danio rerio
Source: Alliance of Genome Resources disease annotations
Evidence codes: IEA electronic annotation

Associated genes (1):
- cerkl (CERK like autophagy regulator): implicated via orthology, IEA based on CERKL (Hsa), Cerkl (Mmu)

Disease: retinitis pigmentosa 26
A retinitis pigmentosa that has material basis in mutation in the CERKL gene on chromosome 2q31.
Identifier: DOID:0110368
Synonyms: CERKL-RELATED DISORDER; CERKL-RELATED DISORDERS; RETINITIS PIGMENTOSA TYPE 26; RP26
Parent terms: is a autosomal recessive disease; is a retinitis pigmentosa
